Organism: Bos taurus
Source: Gene Ontology annotations
Aspect: biological process
Evidence codes: IBA biological aspect of ancestor; ISS sequence or structural similarity

Genes annotated directly (4):
- CCK (cholecystokinin): involved in, ISS PMID:15374756
- STAT3 (signal transducer and activator of transcription 3): involved in, ISS
- HCRT (hypocretin neuropeptide precursor): involved in, IBA
- BSX (brain specific homeobox): involved in, IBA

Further genes annotated to more specific terms (3):
- CNTN2 (contactin 2)
- GDF15 (growth differentiation factor 15)
- GFRAL (GDNF family receptor alpha like)

GO term: eating behavior
The specific behavior of an organism relating to the intake of food, any substance (usually solid) that can be metabolized by an organism to give energy and build tissue.
Identifier: GO:0042755
Synonyms: eating behaviour
Parent terms: is a feeding behavior
Child terms with annotated genes: reduction of food intake in response to dietary excess (3)
